Curated Gene Ontology annotations of one organism
Evidence codes: ISS sequence or structural similarity

extracellular region (cellular component, GO:0005576)
- MSP1 (Merozoite surface protein 1): located in, ISS

plasma membrane (cellular component, GO:0005886)
- MSP1: located in, ISS

vacuolar membrane (cellular component, GO:0005774)
- MSP1: located in, ISS

Organism: Plasmodium falciparum Mad20/Papua New Guinea
